Kinase: AAK1 (AP2 associated kinase 1)
Species: Homo sapiens
Database: KEA3, HIPPIE library
Content: binding partners from HIPPIE

Interacting proteins (35):
- ANLN (anillin, actin binding protein)
- AP2A1 (adaptor related protein complex 2 subunit alpha 1)
- AP2B1 (adaptor related protein complex 2 subunit beta 1)
- AP2M1 (adaptor related protein complex 2 subunit mu 1)
- AP2S1 (adaptor related protein complex 2 subunit sigma 1)
- APP (amyloid beta precursor protein)
- ATP13A2 (ATPase cation transporting 13A2)
- CCDC88A (coiled-coil and HOOK domain protein 88A)
- CDH1 (cadherin 1)
- CLTB (clathrin light chain B)
- CLTC (clathrin heavy chain)
- DRC5 (dynein regulatory complex subunit 5)
- DVL3 (dishevelled segment polarity protein 3)
- DYNLT1 (dynein light chain Tctex-type 1)
- EYA4 (EYA transcriptional coactivator and phosphatase 4)
- GABARAPL2 (GABA type A receptor associated protein like 2)
- GAK (cyclin G associated kinase)
- GTSE1 (G2 and S-phase expressed 1)
- HNRNPL (heterogeneous nuclear ribonucleoprotein L)
- HSPA5 (heat shock protein family A (Hsp70) member 5)
- LUZP1 (leucine zipper protein 1)
- NTRK1 (neurotrophic receptor tyrosine kinase 1)
- NUP88 (nucleoporin 88)
- PLEC (plectin)
- PLEKHA7 (pleckstrin homology domain containing A7)
- PPIP5K2 (diphosphoinositol pentakisphosphate kinase 2)
- QSER1 (glutamine and serine rich 1)
- RBP1 (retinol binding protein 1)
- REPS1 (RALBP1 associated Eps domain containing 1)
- RUNDC3A (RUN domain containing 3A)
- SEC24B (SEC24 homolog B, COPII component)
- UBE2D2 (ubiquitin conjugating enzyme E2 D2)
- URGCP (upregulator of cell proliferation)
- WNK1 (WNK lysine deficient protein kinase 1)
- XPO1 (exportin 1)
